tRNA (guanine) methyltransferase activity
Homo sapiens, Gene Ontology annotations

Catalysis of the reaction: S-adenosyl-L-methionine + guanosine in tRNA = S-adenosyl-L-homocysteine + tRNA containing methylguanine.

Identifier: GO:0016423
Synonyms: tRNA (guanosine) methyltransferase activity
Parent terms: is a tRNA methyltransferase activity; is a S-adenosylmethionine-dependent methyltransferase activity
Child terms with annotated genes: tRNA (guanine(46)-N7)-methyltransferase activity (1); tRNA (guanosine(9)-N1)-methyltransferase activity (3); tRNA (guanine(37)-N1)-methyltransferase activity (1); tRNA (guanosine(34)-2'-O-ribose)-methyltransferase activity (1); tRNA (guanine(18)-2'-O-ribose)-methyltransferase activity (1); tRNA (guanine(10)-N2)-methyltransferase activity (1); tRNA (guanine(26)-N2)-dimethyltransferase activity (1); tRNA (guanine(6)-N2)-methyltransferase activity (1); tRNA (guanine(7)-N2)-methyltransferase activity (1); tRNA (guanine(27)-N2)-dimethyltransferase activity (1)
Aspect: molecular function
Evidence codes: IBA biological aspect of ancestor; IDA direct assay; IEA electronic annotation

Genes annotated directly (6):
- FTSJ1 (FtsJ RNA 2'-O-methyltransferase 1): enables, IDA PMID:32558197
- TARBP1 (tRNA guanosine 2 -O-methyltransferase TARBP1): enables, IEA; IBA
- THUMPD2 (THUMP domain 2 tRNA and snRNA guanosine methyltransferase): enables, IBA
- THUMPD3 (THUMP domain 3 tRNA guanosine methyltransferase): enables, IBA
- TRMT1 (tRNA methyltransferase 1): enables, IEA
- TRMT1L (tRNA methyltransferase 1L): enables, IEA; IBA

Complexes and other annotated entities (1):
- THUMPD3-TRM112 methyltransferase complex: enables, IDA PMID:34669960

Further genes annotated to more specific terms (6):
- TRMT10A (tRNA methyltransferase 10A)
- METTL1 (methyltransferase 1, tRNA methylguanosine)
- TRMT10C (tRNA methyltransferase 10C, mitochondrial RNase P subunit)
- TRMT5 (tRNA methyltransferase 5)
- TRMT10B (tRNA methyltransferase 10B)
- TRMT11 (tRNA methyltransferase 11)
